Organism: Macaca mulatta
Source: Gene Ontology annotations
Aspect: biological process
Evidence codes: IBA biological aspect of ancestor; IEA electronic annotation

Genes annotated directly (2):
- PRRT2 (proline rich transmembrane protein 2): involved in, IEA
- RIMBP2 (RIMS binding protein 2): involved in, IBA

GO term: regulation of calcium-dependent activation of synaptic vesicle fusion
Any process that modulates the frequency, rate or extent of calcium-dependent activation of synaptic vesicle fusion.
Identifier: GO:0150037
Parent terms: is a regulation of synaptic vesicle fusion to presynaptic active zone membrane
Regulates: regulates calcium-dependent activation of synaptic vesicle fusion
